Gene set: subcutaneous hemorrhage
Species: Homo sapiens
Database: Harmonizome dataset HPO Gene-Disease Associations
Description: This term refers to an abnormally increased susceptibility to bruising (purpura, petechiae, or ecchymoses). (Human Phenotype Ontology, HP_0001933)
Link: http://compbio.charite.de/hpoweb/showterm?id=HP:0001933
Set type: phenotype
Association: gene-phenotype associations by mapping disease genes to disease phenotypes
Measurement: association by data aggregation

Genes (147):
- GFI1B (growth factor independent 1B transcriptional repressor)
- FANCA (FA complementation group A)
- PLOD3 (procollagen-lysine,2-oxoglutarate 5-dioxygenase 3)
- GBA1 (glucosylceramidase beta 1)
- SLC20A2 (solute carrier family 20 member 2)
- HIRA (histone cell cycle regulator)
- HBA1 (hemoglobin subunit alpha 1)
- PLEC (plectin)
- HLA-DPB1 (major histocompatibility complex, class II, DP beta 1)
- PRDM5 (PR/SET domain 5)
- PDE11A (phosphodiesterase 11A)
- C2 (complement C2)
- MVK (mevalonate kinase)
- NLRP3 (NLR family pyrin domain containing 3)
- GP1BA (glycoprotein Ib platelet subunit alpha)
- HPS5 (HPS5 biogenesis of lysosomal organelles complex 2 subunit 2)
- ARVCF (ARVCF delta catenin family member)
- FANCE (FA complementation group E)
- MT-ND6 (mitochondrially encoded NADH dehydrogenase 6)
- GP1BB (glycoprotein Ib platelet subunit beta)
- MT-ND4 (mitochondrially encoded NADH dehydrogenase 4)
- GNAS (GNAS complex locus)
- HBA2 (hemoglobin subunit alpha 2)
- PRTN3 (proteinase 3)
- LYST (lysosomal trafficking regulator)
- C4A (complement C4A (Chido/Rodgers blood group))
- TNFRSF1A (TNF receptor superfamily member 1A)
- WAS (WASP actin nucleation promoting factor)
- PRKACA (protein kinase cAMP-activated catalytic subunit alpha)
- MTAP (methylthioadenosine phosphorylase)
- TNFRSF13C (TNF receptor superfamily member 13C)
- SERPINF2 (serpin family F member 2)
- ABCC6 (ATP binding cassette subfamily C member 6)
- MT-TL1 (mitochondrially encoded tRNA leucine 1 (UUA/G))
- COL5A1 (collagen type V alpha 1 chain)
- FKBP14 (FKBP prolyl isomerase 14)
- CD81 (CD81 molecule)
- KRT5 (keratin 5)
- RAB27A (RAB27A, member RAS oncogene family)
- CD19 (CD19 molecule)
- WIPF1 (WAS/WASL interacting protein family member 1)
- MT-TS1 (mitochondrially encoded tRNA serine 1 (UCN))
- ARMC5 (armadillo repeat containing 5)
- ADA2 (adenosine deaminase 2)
- CBS (cystathionine beta-synthase)
- FERMT3 (FERM domain containing kindlin 3)
- ICOS (inducible T cell costimulator)
- CLCN7 (Cl-/H+ antiporter 7)
- COL3A1 (collagen type III alpha 1 chain)
- P2RY12 (purinergic receptor P2Y12)
- COL1A2 (collagen type I alpha 2 chain)
- GDF2 (growth differentiation factor 2)
- MT-CO1 (mitochondrially encoded cytochrome c oxidase I)
- ETHE1 (ETHE1 persulfide dioxygenase)
- PROC (protein C, inactivator of coagulation factors Va and VIIIa)
- COL5A2 (collagen type V alpha 2 chain)
- MYH9 (myosin heavy chain 9)
- ADAMTS2 (ADAM metallopeptidase with thrombospondin type 1 motif 2)
- SNX10 (sorting nexin 10)
- GATA2 (GATA binding protein 2)
- F8 (coagulation factor VIII)
- JAK2 (Janus kinase 2)
- MT-TH (mitochondrially encoded tRNA histidine)
- VWF (von Willebrand factor)
- CTLA4 (cytotoxic T-lymphocyte associated protein 4)
- TCIRG1 (T cell immune regulator 1, ATPase H+ transporting V0 subunit a3)
- CR2 (complement C3d receptor 2)
- COMT (catechol-O-methyltransferase)
- NOD2 (nucleotide binding oligomerization domain containing 2)
- ACVRL1 (activin A receptor like type 1)
- KRT14 (keratin 14)
- MYD88 (MYD88 innate immune signal transduction adaptor)
- TNFRSF13B (TNF receptor superfamily member 13B)
- PLOD1 (procollagen-lysine,2-oxoglutarate 5-dioxygenase 1)
- PLAU (plasminogen activator, urokinase)
- TINF2 (TERF1 interacting nuclear factor 2)
- MT-TF (mitochondrially encoded tRNA phenylalanine)
- RTEL1 (regulator of telomere elongation helicase 1)
- SCARB2 (scavenger receptor class B member 2)
- PROS1 (protein S)
- F2 (coagulation factor II, thrombin)
- GP9 (glycoprotein IX platelet)
- LRBA (LPS responsive beige-like anchor protein)
- SLC2A10 (solute carrier family 2 member 10)
- ITGB3 (integrin subunit beta 3)
- PRKAR1A (protein kinase cAMP-dependent type I regulatory subunit alpha)
- MS4A1 (membrane spanning 4-domains A1)
- ZNF469 (zinc finger protein 469)
- DTNBP1 (dystrobrevin binding protein 1)
- ANKRD26 (ankyrin repeat domain 26)
- PDGFRB (platelet derived growth factor receptor beta)
- HOXA11 (homeobox A11)
- MT-TS2 (mitochondrially encoded tRNA serine 2 (AGU/C))
- ENG (endoglin)
- GP6 (glycoprotein VI platelet)
- MASTL (microtubule associated serine/threonine kinase like)
- PTPN22 (protein tyrosine phosphatase non-receptor type 22)
- MT-TQ (mitochondrially encoded tRNA glutamine)
- SMAD4 (SMAD family member 4)
- MT-ND1 (mitochondrially encoded NADH dehydrogenase 1)
- HPS1 (HPS1 biogenesis of lysosomal organelles complex 3 subunit 1)
- F13B (coagulation factor XIII B chain)
- OCLN (occludin)
- COL1A1 (collagen type I alpha 1 chain)
- TET2 (tet methylcytosine dioxygenase 2)
- F13A1 (coagulation factor XIII A chain)
- RIN2 (Ras and Rab interactor 2)
- UFD1 (ubiquitin recognition factor in ER associated degradation 1)
- MT-TW (mitochondrially encoded tRNA tryptophan)
- ATRX (ATRX chromatin remodeler)
- TREX1 (three prime repair exonuclease 1)
- GATA1 (GATA binding protein 1)
- TBXAS1 (thromboxane A synthase 1)
- TNFSF12 (TNF superfamily member 12)
- TGFB2 (transforming growth factor beta 2)
- NOTCH3 (notch receptor 3)
- MT-CO3 (mitochondrially encoded cytochrome c oxidase III)
- PDGFB (platelet derived growth factor subunit B)
- RUNX1 (RUNX family transcription factor 1)
- BLOC1S3 (biogenesis of lysosomal organelles complex 1 subunit 3)
- PEPD (peptidase D)
- FANCC (FA complementation group C)
- SLC39A13 (solute carrier family 39 member 13)
- DKC1 (dyskerin pseudouridine synthase 1)
- MT-ND5 (mitochondrially encoded NADH dehydrogenase 5)
- PRKCD (protein kinase C delta)
- STIM1 (stromal interaction molecule 1)
- GGCX (gamma-glutamyl carboxylase)
- MPL (MPL proto-oncogene, thrombopoietin receptor)
- ITGA2 (integrin subunit alpha 2)
- ACP5 (acid phosphatase 5, tartrate resistant)
- AIP (AHR interacting HSP90 co-chaperone)
- FANCD2 (FA complementation group D2)
- TNFSF11 (TNF superfamily member 11)
- NFIX (nuclear factor I X)
- ATP7A (ATPase copper transporting alpha)
- APOE (apolipoprotein E)
- ITGA2B (integrin subunit alpha 2b)
- NBEAL2 (neurobeachin like 2)
- MT-CO2 (mitochondrially encoded cytochrome c oxidase II)
- CHST14 (carbohydrate sulfotransferase 14)
- NFKB2 (nuclear factor kappa B subunit 2)
- TBX1 (T-box transcription factor 1)
- TERT (telomerase reverse transcriptase)
- F5 (coagulation factor V)
- SMAD3 (SMAD family member 3)
- TNXB (tenascin XB)
